# leucine zipper domain binding

Organism: Canis lupus familiaris
Source: Gene Ontology annotations
Aspect: molecular function
Evidence codes: IEA electronic annotation

Binding to a leucine zipper domain, a protein secondary structure exhibiting a periodic repetition of leucine residues at every seventh position over a distance covering eight helical turns.

Genes annotated directly: enables, IEA (7):
- ATF2 (activating transcription factor 2)
- PAWR (pro-apoptotic WT1 regulator)
- DAPK3 (death associated protein kinase 3)
- ATF4 (activating transcription factor 4)
- AATF (apoptosis antagonizing transcription factor)
- NRL (neural retina leucine zipper)
- DDIT3 (DNA damage inducible transcript 3)

Identifier: GO:0043522
Synonyms: leucine zipper binding
Parent terms: is a LRR domain binding
